Organism: Mus musculus
Source: miEAA, NPInter mature

microRNAs (21):
- mmu-miR-195a-5p
- mmu-miR-103-3p
- mmu-miR-29c-3p
- mmu-miR-16-5p
- mmu-miR-322-5p
- mmu-miR-6419
- mmu-miR-144-3p
- mmu-miR-134-5p
- mmu-miR-15a-5p
- mmu-miR-199a-5p
- mmu-miR-29b-3p
- mmu-miR-15b-5p
- mmu-miR-582-5p
- mmu-miR-6353
- mmu-miR-199b-5p
- mmu-miR-6342
- mmu-miR-497a-5p
- mmu-miR-877-5p
- mmu-miR-1907
- mmu-miR-503-5p
- mmu-miR-107-3p

microRNA set: NONMMUG020674
